ADEFOVIR DIPIVOXIL
Homo sapiens, DSigDB

Evidence: ChEMBL activity

Targets (1):
- EHMT2 (euchromatic histone lysine methyltransferase 2): Potency 6309.6 nM
